Organism: Homo sapiens
Source: Harmonizome dataset NURSA Protein-Protein Interactions
Set type: interacting protein
Association: protein-protein associations by co-occurrence of proteins in complexes recovered using IP-MS
Measurement: protein complex by immuno-precipitation followed by mass spectrometry

Genes (1):
- JAKMIP2 (janus kinase and microtubule interacting protein 2)

Set: USH2A
Usher syndrome 2A (autosomal recessive, mild). This gene encodes a protein that contains laminin EGF motifs, a pentaxin domain, and many fibronectin type III motifs. The protein is found in the basement membrane, and may be important in development and homeostasis of the inner ear and retina. Mutations within this gene have been associated with Usher syndrome type IIa and retinitis pigmentosa. Multiple transcript variants encoding different isoforms have been found for this gene. [provided by RefSeq, Dec 2008] (NCBI Entrez Gene Database, 7399)
Link: http://www.ncbi.nlm.nih.gov/gene/7399
